GO term: single thymine insertion binding
Species: Gallus gallus
Database: Gene Ontology annotations
Description: Binding to a double-stranded DNA region containing a single thymine insertion or a deletion that results in an unpaired thymine.
Identifier: GO:0032143
Parent terms: is a single base insertion or deletion binding
Aspect: molecular function
Evidence codes: IEA electronic annotation

Genes annotated directly (2):
- MSH6 (mutS homolog 6): contributes to, IEA
- MSH2 (mutS homolog 2): contributes to, IEA
